external genitalia morphogenesis
Sus scrofa, Gene Ontology annotations

The process in which the anatomical structures of the external genitalia are generated and organized. The external genitalia are the outer sex organs, such as the penis or vulva in mammals.

Identifier: GO:0035261
Parent terms: is a genitalia morphogenesis
Aspect: biological process
Evidence codes: IEA electronic annotation

Genes annotated directly (1):
- NIPBL (NIPBL cohesin loading factor): involved in, IEA
